# bubonic plague

Organism: Homo sapiens
Source: Harmonizome dataset DISEASES Text-mining Gene-Disease Association Evidence Scores
Set type: disease
Association: gene-disease associations from automated text-mining of biomedical literature
Measurement: association by text-mining

A plague that results_in infection located_in lymph node producing a bubo, which is an inflamed, necrotic, and hemorrhagic lymphoid tissue. The infection has_symptom enlarged, tender lymph nodes, has_symptom fever, has_symptom chills and has_symptom prostration. (Human Disease Ontology, DOID_10773)

Genes (40):
- ACOT8 (acyl-CoA thioesterase 8)
- PTPN12 (protein tyrosine phosphatase non-receptor type 12)
- PTPRD (protein tyrosine phosphatase receptor type D)
- CTSC (cathepsin C)
- PTPN11 (protein tyrosine phosphatase non-receptor type 11)
- PTS (6-pyruvoyltetrahydropterin synthase)
- PTPN1 (protein tyrosine phosphatase non-receptor type 1)
- KAT2B (lysine acetyltransferase 2B)
- CCR5 (C-C motif chemokine receptor 5)
- MYLIP (myosin regulatory light chain interacting protein)
- WARS1 (tryptophanyl-tRNA synthetase 1)
- DUSP3 (dual specificity phosphatase 3)
- TST (thiosulfate sulfurtransferase)
- ARHGAP1 (Rho GTPase activating protein 1)
- ARPP21 (cAMP regulated phosphoprotein 21)
- TNFRSF11A (TNF receptor superfamily member 11a)
- TLR2 (toll like receptor 2)
- NDUFAB1 (NADH:ubiquinone oxidoreductase subunit AB1)
- RIPK1 (receptor interacting serine/threonine kinase 1)
- PADI4 (peptidyl arginine deiminase 4)
- GLO1 (glyoxalase I)
- CARD17P (caspase recruitment domain family member 17, pseudogene)
- TNF (tumor necrosis factor)
- CFD (complement factor D)
- ACO2 (aconitase 2)
- PLG (plasminogen)
- CCNE1 (cyclin E1)
- CDC25A (cell division cycle 25A)
- DNAH8 (dynein axonemal heavy chain 8)
- G6PD (glucose-6-phosphate dehydrogenase)
- CD79A (CD79a molecule)
- MGAM (maltase-glucoamylase)
- LCT (lactase)
- CDC42 (cell division cycle 42)
- CXCL1 (C-X-C motif chemokine ligand 1)
- CCR7 (C-C motif chemokine receptor 7)
- CCR2 (C-C motif chemokine receptor 2)
- NOS2 (nitric oxide synthase 2)
- SERPINF2 (serpin family F member 2)
- CBS (cystathionine beta-synthase)
